# vacuolar proton-transporting V-type ATPase complex assembly

Organism: Schizosaccharomyces pombe
Source: Gene Ontology annotations
Aspect: biological process
Evidence codes: IBA biological aspect of ancestor; IEA electronic annotation; ISO sequence orthology; NAS non-traceable author statement; TAS traceable author statement

The aggregation, arrangement and bonding together of a vacuolar proton-transporting V-type ATPase complex, proton-transporting two-sector ATPase complex that couples ATP hydrolysis to the transport of protons across the vacuolar membrane.

Genes annotated directly (7):
- rav1 (RAVE complex subunit Rav1): involved in, NAS PMID:18441123; TAS PMID:18441123; IBA
- big1 (family protein BIG1): involved in, ISO
- rav2 (RAVE complex subunit Rav2): involved in, NAS PMID:18441123; TAS PMID:18441123
- skp1 (SCF ubiquitin ligase complex subunit Skp1): involved in, NAS PMID:18441123
- vma21 (vacuolar H+-ATPase assembly protein Vma21): involved in, IEA; IBA
- pkr1 (V-ATPase assembly factor Pkr1): involved in, IEA; IBA
- vph2 (V-ATPase assembly protein): involved in, IEA; ISO

Complexes and other annotated entities (1):
- RAVE complex: involved in, NAS PMID:18441123

Identifier: GO:0070072
Parent terms: is a proton-transporting V-type ATPase complex assembly
